CLDN19 (Homo sapiens): relations recorded in MSigDB transcription factor motif sets

CLDN19 has its expression controlled by HNF1A; MAZ; SP1.